amino acid binding
Candida tropicalis MYA-3404, Gene Ontology annotations

Binding to an amino acid, organic acids containing one or more amino substituents.

Identifier: GO:0016597
Parent terms: is a binding
Child terms with annotated genes: serine binding (1)
Aspect: molecular function
Evidence codes: IEA electronic annotation

Genes annotated directly: enables, IEA (6):
ARG3, HOM3, ILV6, PHA2, SSY1, URA2

Further genes annotated to more specific terms (1):
- CHO1 (CDP-diacylglycerol-serine O-phosphatidyltransferase)
